# PMC5596332-mmc3.xlsx-B E-Up-Unnamed 0

Organism: Homo sapiens
Source: Enrichr library Rummagene signatures
Set type: gene sets mined from supplementary tables of open-access papers
Resource: https://rummagene.com/

Labelled up (125):
- AGT (angiotensinogen)
- AKT1 (AKT serine/threonine kinase 1)
- APP (amyloid beta precursor protein)
- BDNF (brain derived neurotrophic factor)
- BRD2 (bromodomain containing 2)
- C5 (complement C5)
- CD28 (CD28 molecule)
- CD40LG (CD40 ligand)
- CHUK (component of inhibitor of nuclear factor kappa B kinase complex)
- COL18A1 (collagen type XVIII alpha 1 chain)
- CREB1 (cAMP responsive element binding protein 1)
- CREM (cAMP responsive element modulator)
- CSF1 (colony stimulating factor 1)
- CSF2 (colony stimulating factor 2)
- CSF3 (colony stimulating factor 3)
- CSH1 (chorionic somatomammotropin hormone 1)
- CSH2 (chorionic somatomammotropin hormone 2)
- CSHL1 (chorionic somatomammotropin hormone like 1)
- CTNNB1 (catenin beta 1)
- DUSP5 (dual specificity phosphatase 5)
- E2F1 (E2F transcription factor 1)
- EDN1 (endothelin 1)
- EGF (epidermal growth factor)
- EGFR (epidermal growth factor receptor)
- EGR1 (early growth response 1)
- EIF2AK2 (eukaryotic translation initiation factor 2 alpha kinase 2)
- EIF2AK3 (eukaryotic translation initiation factor 2 alpha kinase 3)
- ELK1 (ETS transcription factor ELK1)
- ERBB2 (erb-b2 receptor tyrosine kinase 2)
- F2 (coagulation factor II, thrombin)
- F2R (coagulation factor II thrombin receptor)
- F7 (coagulation factor VII)
- FAS (Fas cell surface death receptor)
- FGF2 (fibroblast growth factor 2)
- FOS (Fos proto-oncogene, AP-1 transcription factor subunit)
- FOSL1 (FOS like 1, AP-1 transcription factor subunit)
- FOXL2 (forkhead box L2)
- FOXO1 (forkhead box O1)
- FOXO3 (forkhead box O3)
- GH1 (growth hormone 1)
- GH2 (growth hormone 2)
- GLI1 (GLI family zinc finger 1)
- GNRH1 (gonadotropin releasing hormone 1)
- HGF (hepatocyte growth factor)
- HIF1A (hypoxia inducible factor 1 subunit alpha)
- HMGA1 (high mobility group AT-hook 1)
- HNF4A (hepatocyte nuclear factor 4 alpha)
- HOXA10 (homeobox A10)
- ID3 (inhibitor of DNA binding 3)
- IFNG (interferon gamma)
- IGF1 (insulin like growth factor 1)
- IGF1R (insulin like growth factor 1 receptor)
- IKBKB (inhibitor of nuclear factor kappa B kinase subunit beta)
- IKBKG (inhibitor of nuclear factor kappa B kinase regulatory subunit gamma)
- IL17A (interleukin 17A)
- IL18 (interleukin 18)
- IL1A (interleukin 1 alpha)
- IL1B (interleukin 1 beta)
- IL2 (interleukin 2)
- IL27 (interleukin 27)
- IL3 (interleukin 3)
- IL4 (interleukin 4)
- IL5 (interleukin 5)
- IL6 (interleukin 6)
- INHBA (inhibin subunit beta A)
- IRF8 (interferon regulatory factor 8)
- JUN (Jun proto-oncogene, AP-1 transcription factor subunit)
- KLF4 (KLF transcription factor 4)
- KLF5 (KLF transcription factor 5)
- LIF (LIF interleukin 6 family cytokine)
- MAP2K1 (mitogen-activated protein kinase kinase 1)
- MAPK1 (mitogen-activated protein kinase 1)
- MAPK14 (mitogen-activated protein kinase 14)
- MAPK3 (mitogen-activated protein kinase 3)
- MAPK8 (mitogen-activated protein kinase 8)
- MAX (MYC associated transcriptional regulator X)
- MKNK1 (MAPK interacting serine/threonine kinase 1)
- MYD88 (MYD88 innate immune signal transduction adaptor)
- NFKB1 (nuclear factor kappa B subunit 1)
- NFKBIA (NFKB inhibitor alpha)
- NGF (nerve growth factor)
- NR5A2 (nuclear receptor subfamily 5 group A member 2)
- NRG1 (neuregulin 1)
- NUPR1 (nuclear protein 1, transcriptional regulator)
- PDX1 (pancreatic and duodenal homeobox 1)
- PGR (progesterone receptor)
- POMC (proopiomelanocortin)
- PPARG (peroxisome proliferator activated receptor gamma)
- PRDM1 (PR/SET domain 1)
- PRKCD (protein kinase C delta)
- PTEN (phosphatase and tensin homolog)
- PTH (parathyroid hormone)
- RAC1 (Rac family small GTPase 1)
- RAF1 (Raf-1 proto-oncogene, serine/threonine kinase)
- RELA (RELA proto-oncogene, NF-kB subunit)
- RPS6KA5 (ribosomal protein S6 kinase A5)
- SMAD3 (SMAD family member 3)
- SMAD4 (SMAD family member 4)
- SMARCA4 (SWI/SNF related BAF chromatin remodeling complex subunit ATPase 4)
- SOX2 (SRY-box transcription factor 2)
- SRC (SRC proto-oncogene, non-receptor tyrosine kinase)
- SRF (serum response factor)
- STAT1 (signal transducer and activator of transcription 1)
- STAT3 (signal transducer and activator of transcription 3)
- STAT4 (signal transducer and activator of transcription 4)
- STAT5A (signal transducer and activator of transcription 5A)
- STAT6 (signal transducer and activator of transcription 6)
- STK11 (serine/threonine kinase 11)
- SYVN1 (synoviolin 1)
- TAL1 (TAL bHLH transcription factor 1, erythroid differentiation factor)
- TCF7L2 (transcription factor 7 like 2)
- TGFB1 (transforming growth factor beta 1)
- TGM2 (transglutaminase 2)
- TICAM1 (TIR domain containing adaptor molecule 1)
- TLR2 (toll like receptor 2)
- TLR3 (toll like receptor 3)
- TLR4 (toll like receptor 4)
- TLR9 (toll like receptor 9)
- TNF (tumor necrosis factor)
- TNFSF11 (TNF superfamily member 11)
- TP53 (tumor protein p53)
- TREM1 (triggering receptor expressed on myeloid cells 1)
- VEGFA (vascular endothelial growth factor A)
- VIP (vasoactive intestinal peptide)
- WNT3A (Wnt family member 3A)

Study: PMC5596332
